Transcription factor: GTF2B (general transcription factor IIB)
Species: Homo sapiens
Database: ChEA3 tissue library, lung
Content: genes co-expressed with the factor in samples of this tissue

Co-expressed genes (300):
ARHGDIB, ELF1, OSTF1, SELENOT, EVI2A, DAZAP2, PEF1, YPEL5, TREX1, GMFG, MFNG, GPR18, ABI1, ORAI1, RPA2, PSMB10, CNPY3, PSMB8, FGFR1OP2, DOK2, CD53, MCUB, NRBF2, ITM2A, TANK,
ARL6IP5, AMZ2P1, MAT2B, P2RY10, PRKCQ, ARL6IP6, UBE2L6, CCL5, CTD-2021K4.1, MAPRE2, SKAP1, PCIF1, CD96, CD58, SLC71A1, SLA, CTSW, HMGN4, PCMT1, SNX20, EIF1B, STN1, GOLGA7, ISG20, RNASEK,
ICAM3, GNGT2, ZMYM5, PPCS, BIN2, ISCU, TSC22D3, B3GALT4, SAMSN1, CDKN2AIP, CCNH, TMEM71, LSP1, HCST, TMEM50A, RASSF1, TIPE2, ARHGEF3, CDC42SE2, ZFAND2B, TMEM9B, LPXN, CIDEB, THAP11, ARPC2,
DUSP2, DEF6, TMEM35B, SH2D2A, COQ10B, LSM10, SEPTIN6, WASHC3, IRF2, SARAF, AGTRAP, LEPROTL1, AL078584.1, B2M, TERF2IP, ICAM2, RAB33A, BTG1, SUSD3, CREM, SH2D1A, STX11, FYN, SPSB3, ABRACL,
ARID5A, RAC2, CARD16, IL2RG, RHOH, CCND3, ANXA7, TBCC, UXT, IGFLR1, APOBEC3H, HCLS1, GPSM3, LCP1, ARHGAP25, PTPN22, ARHGAP9, CLEC2B, MAP1LC3B, PAIP2, KCNA3, TRBC1, UBL7, ALOX5AP, FYB1,
CD48, FBXO7, SLA2, PIK3IP1, IL27RA, KLHL28, HERPUD2, PTGER4, MIF4GD, SELPLG, PSMD6, CAPZA1, SS18L2, ATP6V1G1, IPCEF1, ADIPOR1, RGS19, FERMT3, RNF138, GPR183, RCHY1, UBE2D3, CD69, ADPRM, LCP2,
CMTM3, LAT, TRAT1, BAK1, SP140, DNAJB6, ARPC3, ZNF394, IFITM1, ISOC1, CCDC12, CASP3, ARMC8, WTAP, SKP1, CHIC2, COMMD7, CD52, IKZF1, NPRL2, SNAI3, CXCR4, SELENOK, PLAAT4, MBP,
SMDT1, ID2, VPS28, AOAH, STAT4, RGS14, RAP1B, PNRC1, CCL4, SURF1, RBM18, C9orf78, GNG2, APBB1IP, ITGB7, RASSF5, TUBA4A, CDKN2D, TNFSF8, THAP1, LCK, PDCD10, GIMAP7, VMA22, GPR171,
FTH1P22, TAP1, TRBC2, RNF34, PIK3CG, TINF2, CYTIP, RNF139, CD37, R3HDM4, TOMM20P2, RP11-75L1.2, ABI3, FGD3, ZFAND6, CYB561D2, ING3, TAGAP, ICOS, ACAP1, CGRRF1, SRGN, TBC1D10C, UCP2, CRLF3,
ADORA2A, SYTL3, TPST2, HBP1, GYPC, S1PR4, MAD2L1BP, SIAH2, POLR1H, C3orf38, AIP, SASH3, GABARAPL2, DENND1C, PLEK, RNF5, IKZF5, VSIR, BLOC1S5, N4BP2L1, TIFA, PRKACB, GPR108, MPC1, PYHIN1,
DEDD, NFU1, FUNDC2, TRIM21, METTL23, ABT1, PPP1R11, PPP2R3C, WIPF1, ATG3, ADA, GTF3A, TNFRSF1B, PSME1, BORCS6, CD244, HLA-C, LIME1, GAB3, RAB9A, RNF113A, CD247, FBXO8, CEACAM21, HENMT1,
SEPTIN1, TAF7, PSTPIP1, ASB8, DUSP10, CNBP, TRGV9, NCR3, RNASET2, PPP3CC, CLIC1, CST7, AKIRIN2, TBPL1, LTB, PIM1, TMEM242, GALM, INPP5D, TSPAN32, PVRIG, ZNF410, TRGC2, STARD3NL, PRKCH
